Organism: Rattus norvegicus
Source: Rat Genome Database Pathway Ontology annotations
Evidence codes: ISO sequence orthology

Genes annotated directly: ISO from SMPDB (17):
Mif, Comt, Aoc1, Tyr, Dbh, Fah, Dct, Gstz1, Pnmt, Haao, Got1, Tat, Hpd, Aldh3a1, Hgd, Maoa, Ddc

Pathway: tyrosinemia type I pathway
Type I tyrosinemia results from defects in the fumarylacetoacetate hydrolase (FAH) enzyme that catalyzes the last step in the tyrosine degradation pathway.
Identifier: PW:0001608
Synonyms: hepatorenal tyrosinemia pathway; tyrosinemia type I disease pathway
Parent terms: is a tyrosinemia pathway
